# NONMMUG019688

Organism: Mus musculus
Source: miEAA, NPInter precursor

microRNAs (2):
mmu-mir-200b, mmu-mir-494
